protein phosphatase 2A binding
Macaca mulatta, Gene Ontology annotations

Binding to protein phosphatase 2A.

Identifier: GO:0051721
Parent terms: is a protein phosphatase binding
Aspect: molecular function
Evidence codes: IBA biological aspect of ancestor; IEA electronic annotation

Genes annotated directly (1):
- ANKLE2 (ankyrin repeat and LEM domain containing 2): enables, IBA; IEA

Genes annotated directly: enables, IEA (15):
- GNA12 (G protein subunit alpha 12)
- TP53 (tumor protein p53)
- STRN4 (striatin 4)
- BCL2 (BCL2 apoptosis regulator)
- BOD1 (biorientation of chromosomes in cell division 1)
- ARPP19 (cAMP regulated phosphoprotein 19)
- STRN3 (striatin 3)
- PPME1 (protein phosphatase methylesterase 1)
- MFHAS1 (multifunctional ROCO family signaling regulator 1)
- CTTNBP2NL (CTTNBP2 N-terminal like)
- DAB2IP (DAB2 interacting protein)
- PTPA (protein phosphatase 2 phosphatase activator)
- SMG5 (SMG5 nonsense mediated mRNA decay factor)
- SPHK1 (sphingosine kinase 1)
- STRN (striatin)
